# negative regulation of telomere capping

Organism: Gallus gallus
Source: Gene Ontology annotations
Aspect: biological process
Evidence codes: IEA electronic annotation

Any process that stops, prevents or reduces the frequency, rate or extent of telomere capping.

Genes annotated directly: involved in, IEA (4):
NBN RAD50 ATM SMG6

Further genes annotated to more specific terms (1):
ERCC4

Identifier: GO:1904354
Synonyms: down regulation of telomere capping; down regulation of telomere end protection; down-regulation of telomere capping; down-regulation of telomere end protection; downregulation of telomere capping; downregulation of telomere end protection
Parent terms: is a negative regulation of telomere maintenance; is a regulation of telomere capping
Regulates: negatively regulates telomere capping
Child terms with annotated genes: negative regulation of protection from non-homologous end joining at telomere (1)
